# Pilarowski-Bjornsson syndrome

Organism: Mus musculus
Source: Alliance of Genome Resources disease annotations
Evidence codes: IEA electronic annotation

An autosomal dominant intellectual developmental disorder characterized by delayed development, impaired intellectual development, speech apraxia, and mild dysmorphic features that has material basis in heterozygous mutation in the CHD1 gene on chromosome 5q.

Associated genes (1):
- Chd1 (chromodomain helicase DNA binding protein 1): implicated via orthology, IEA based on CHD1 (Hsa)

Identifier: DOID:0070757
Synonyms: CHD1-RELATED CONDITION; developmental delay and speech apraxia with or without seizures; PILBOS
Parent terms: is a autosomal dominant intellectual developmental disorder; is a syndrome
